Organism: Mus musculus
Source: Gene Ontology annotations
Aspect: biological process
Evidence codes: IEA electronic annotation; IMP mutant phenotype

Genes annotated directly (2):
- Fabp1 (fatty acid binding protein 1, liver): acts upstream of or within, IMP PMID:31905021
- Kcnq1 (potassium voltage-gated channel, subfamily Q, member 1): acts upstream of or within, IMP PMID:23975432 | involved in, IEA

Further genes annotated to more specific terms (84):
- Abcg5 (ATP binding cassette subfamily G member 5)
- Abcg8 (ATP binding cassette subfamily G member 8)
- Aco1 (aconitase 1)
- Ahr (aryl-hydrocarbon receptor)
- Aqp1 (aquaporin 1)
- Aqp5 (aquaporin 5)
- Arnt (aryl hydrocarbon receptor nuclear translocator)
- Cckar (cholecystokinin A receptor)
- Cckbr (cholecystokinin B receptor)
- Cd36 (CD36 molecule)
- Cel (carboxyl ester lipase)
- Chrm1 (cholinergic receptor, muscarinic 1, CNS)
- Chrm3 (cholinergic receptor, muscarinic 3, cardiac)
- Chrm5 (cholinergic receptor, muscarinic 5)
- Comt (catechol-O-methyltransferase)
- Copa (coatomer protein complex subunit alpha)
- Cracd (capping protein inhibiting regulator of actin)
- Crhr2 (corticotropin releasing hormone receptor 2)
- Ddi2 (DNA-damage inducible protein 2)
- Ezr (ezrin)
- F11r (F11 receptor)
- Fabp2 (fatty acid binding protein 2, intestinal)
- Folh1 (folate hydrolase 1)
- Gcnt3 (glucosaminyl (N-acetyl) transferase 3, mucin type)
- Ghrl (ghrelin)
- Gpr39 (G protein-coupled receptor 39)
- Heph (hephaestin)
- Hrh2 (histamine receptor H2)
- Hspb1 (heat shock protein family B (small) member 1)
- Htr4 (5 hydroxytryptamine (serotonin) receptor 4)
- Il10ra (interleukin 10 receptor, alpha)
- Il17a (interleukin 17A)
- Inava (innate immunity activator)
- Ireb2 (iron responsive element binding protein 2)
- Kcnma1 (potassium large conductance calcium-activated channel, subfamily M, alpha member 1)
- Kcnn4 (potassium intermediate/small conductance calcium-activated channel, subfamily N, member 4)
- Ldlr (low density lipoprotein receptor)
- Lep (leptin)
- Lima1 (LIM domain and actin binding 1)
- Lipa (lipase A, lysosomal acid type)
- Mdk (midkine)
- Mogat2 (monoacylglycerol O-acyltransferase 2)
- Muc13 (mucin 13, epithelial transmembrane)
- Muc2 (mucin 2)
- Muc4 (mucin 4)
- Neurog1 (neurogenin 1)
- Nkx2-3 (NK2 homeobox 3)
- Nmu (neuromedin U)
- Nod2 (nucleotide-binding oligomerization domain containing 2)
- Npc1 (NPC intracellular cholesterol transporter 1)
- Npc1l1 (NPC1 like intracellular cholesterol transporter 1)
- Nppc (natriuretic peptide type C)
- Npr2 (natriuretic peptide receptor 2)
- Pbld1 (phenazine biosynthesis-like protein domain containing 1)
- Pbld2 (phenazine biosynthesis-like protein domain containing 2)
- Pls1 (plastin 1 (I-isoform))
- Pnlip (pancreatic lipase)
- Rbp4 (retinol binding protein 4, plasma)
- Scarb1 (scavenger receptor class B, member 1)
- Slc26a6 (solute carrier family 26, member 6)
- Slc26a7 (solute carrier family 26, member 7)
- Slc35g1 (solute carrier family 35, member G1)
- Slc4a9 (solute carrier family 4, sodium bicarbonate cotransporter, member 9)
- Slc52a3 (solute carrier protein family 52, member 3)
- Slc5a1 (solute carrier family 5 (sodium/glucose cotransporter), member 1)
- Slc9a4 (solute carrier family 9 (sodium/hydrogen exchanger), member 4)
- Slco1a5 (solute carrier organic anion transporter family, member 1a5)
- Snx10 (sorting nexin 10)
- Sox9 (SRY (sex determining region Y)-box 9)
- Strap (serine/threonine kinase receptor associated protein)
- Tff1 (trefoil factor 1)
- Tff2 (trefoil factor 2 (spasmolytic protein 1))
- Tff3 (trefoil factor 3, intestinal)
- Tifab (TRAF-interacting protein with forkhead-associated domain, family member B)
- Tjp2 (tight junction protein 2)
- Tlr4 (toll-like receptor 4)
- Tlr9 (toll-like receptor 9)
- Tmem237 (transmembrane protein 237)
- Trpc1 (transient receptor potential cation channel, subfamily C, member 1)
- Ugcg (UDP-glucose ceramide glucosyltransferase)
- Vdr (vitamin D (1,25-dihydroxyvitamin D3) receptor)
- Vil1 (villin 1)
- Vsig1 (V-set and immunoglobulin domain containing 1)
- Zfp830 (zinc finger protein 830)

GO term: digestive system process
A physical, chemical, or biochemical process carried out by living organisms to break down ingested nutrients into components that may be easily absorbed and directed into metabolism.
Identifier: GO:0022600
Parent terms: is a system process; part of digestion
Child terms with annotated genes: gastric acid secretion (10); pancreatic juice secretion (4); maintenance of gastrointestinal epithelium (24); defecation (2); gastric motility (4); saliva secretion (8); intestinal absorption (34); mastication (3); intestinal motility (1)
